# cellular protein metabolic process (GO:0044267)

Organism: Caenorhabditis elegans
Source: WormEnrichr library GO Biological Process 2018
Set type: genes annotated to a Gene Ontology biological process

Genes (65):
aph-1 aph-2 C37C3.2 cul-3 dpy-11 eef-1A.1 eif-2Bdelta eif-2beta eif-3.F elpc-1 elpc-3 erfa-3 F57B9.3 fars-1 hars-1 hbs-1 hop-1 imp-1 imp-2 imp-3 lars-1 lgmn-1 mel-26 mrpl-1 mrpl-10
mrpl-24 mrpl-41 mrpl-51 mrpl-55 mrps-11 mrps-12 mrps-7 mrrf-1 nars-1 pelo-1 pen-2 ppt-1 rars-1 rpl-10a rpl-24 rpl-7A rps-14 rps-20 rps-23 rps-4 rps-5 rpsa-1 rsl-24D1 sars-1 sec-11
sel-12 snu-13 spcs-1 spcs-2 spcs-3 spe-39 spg-7 tmem-208 tut-1 ubl-5 utp-11 vps-41 Y48A6B.3 ymel-1 ZK973.1
